ZHX1 (zinc fingers and homeoboxes 1)
Homo sapiens, ChEA3 tissue library, pancreas

Content: genes co-expressed with the factor in samples of this tissue

Co-expressed genes (300):
PJA2, NAP1L2, RNF6, SH3GL2, RNF180, MTMR6, DNAJC6, HCFC2, SNAP91, SUCO, ATP6V1B2, ZDHHC2, NAP1L3, METTL14, SYT4, MEGF9, VPS37A, NAP1L5, NR3C2, CREBL2, AFTPH, TMX4, PLEKHF2, PLCL2, MGAT4A,
RCAN3, ZMYND11, KLHL2, NR3C1, HMGCLL1, RRM2B, BMI1, PRKAR1A, STXBP5, NRCAM, KLHDC10, TSPYL5, LIG4, UBR3, HOOK1, TRIQK, SLC4A10, EPB41L3, PAM, RCAN2, SCG2, TUSC3, LMBRD2, CPNE3, GNG2,
EFR3A, MEI4, ENPP4, CLCN3, NOL4, SCAMP1, TMCC3, ATP6V1A, NECAP1, KIF5C, FAM171B, SLC25A46, USP38, JAZF1, ARB2A, UBE2W, SLC30A9, SOCS5, SESN1, G3BP2, UBL3, CAPN7, PLCXD3, RANBP6, FNDC3A,
FEM1B, CSDE1, CALM1, TUNAR, RAB3GAP1, CHRNB2, PARM1, RAB9B, SCARB2, RAB39B, FMN2, FBXL5, ZFYVE9, CPE, ZBTB41, PTEN, AKAP11, ZNF24, NAPB, SYT11, CHUK, LNPK, PPP3CB, PPP1CB, CYP2U1,
GPRASP2, TMEM167B, INA, ATF2, PPM1E, SLC7A2, PPP4R3B, KIF3B, GOLM2, EXOC5, NPTN, GPR27, FBXO3, ECPAS, KIDINS220, AP5M1, FOXO1, PPM1L, TMED8, ARPP19, ST13, SERINC1, UQCRB, GPR158, NEXMIF,
SNX13, SEC22B, MARK1, SMAD4, NBEA, MARCHF8, CERKL, RAB3GAP2, MTMR7, TMOD2, APH1B, SLC22A15, RADX, CPEB4, SYT13, ARL15, SOS2, SPOPL, GNPDA2, GDAP1, ARL1, PPP2CB, SYBU, PNMA2, ANXA7,
ELAPOR1, ENPP2, GPRASP3, TBC1D9, GCG, GALNT8, SARAF, WDR7, ARL8B, NSF, FBXL3, ZBTB6, CYLD, KIF13A, DCTN4, NCKAP1, SLC16A9, GABRB3, CNTN1, GFPT1, PPM1A, PAFAH1B1, WDR47, LYSMD3, VWA5A,
KCNB2, SCG3, SLC2A13, EPC2, TPD52, TMED7, UFL1, ATP10D, VPS54, COG3, DIRAS2, CPNE4, SDC2, GRSF1, HIPK3, HNRNPH2, HIPK1, TMEM200A, MAN1A1, CERS6, KIFAP3, NEBL, STAM2, ETFDH, KAT2B,
MSANTD4, TRIM9, LMBRD1, TMEM178B, SPART, AMIGO1, PAPSS2, RRAGD, ZNF181, CASD1, SSR1, LRP11, CCDC47, EFL1, TMEM170B, PCSK2, DHFR2, ZNF25, GPRASP1, FAM47E-STBD1, CNOT7, CTNNA2, LIMCH1, SCG5, NDFIP1,
CPEB3, CHGB, ZRANB1, ELOVL4, CYB561D1, SGCB, OCIAD1, AKT3, ANKRD34C, IGSF11, PABPC1P4, GRK3, CDS2, CLTC, NLGN1, EDEM3, SIK2, DYNC1I1, SEC62, MAP3K15, KIAA0408, UNC13A, NUDT12, DNAJC3, SPTY2D1,
TMEM196, CLCN4, JAKMIP2, PEG3, SMARCA5, TVP23B, EIF4E3, RAB3C, EIF4B, ST8SIA3, UBE3C, DNAJB14, UNC79, CERK, ITFG1, LAMTOR3, CLGN, ARFGAP3, NAA30, MAP6, PREPL, VLDLR, EPB41L5, PKD2, NUDT9,
SSTR3, GOPC, STX12, KIAA0232, CGGBP1, APPL1, HECTD2, ANKH, ATP8A1, SLC30A8, RYBP, RANBP2, SEMA6D, SNX29, EPM2AIP1, SLC39A9, CPLX2, ADCY1, PDCL, KIAA0319, ATF6, TAPT1, TMEM263, VAT1L, APC
